choline-phosphate cytidylyltransferase activity (GO:0004105)
Mus musculus, miEAA, GO Annotations indirect mature

microRNAs (3):
mmu-miR-1942, mmu-miR-541-5p, mmu-miR-712-5p
